Organism: Homo sapiens
Source: Harmonizome dataset DisGeNET Gene-Disease Associations
Set type: disease
Association: gene-disease associations curated from genetic association studies
Measurement: genetic association by data aggregation from genome-wide association and other genetic association studies

Genes (12):
UBR1, WDR35, LRP6, RAB23, C1R, RIPK4, MSX1, PLEKHM1, KCTD1, WNT10A, C1S, OFD1

Gene list: Anodontia Of Permanent Dentition
Link: https://www.disgenet.org/browser/0/1/0/C1290511
